CD141-positive Myeloid Dendritic cell - Blood
Homo sapiens, Enrichr library HuBMAP ASCTplusB augmented 2022

Set type: marker genes of a cell type
Resource: https://hubmapconsortium.github.io/ccf-asct-reporter/

Genes (103):
- ADGRE3 (adhesion G protein-coupled receptor E3)
- ADGRG3 (adhesion G protein-coupled receptor G3)
- ALG1L13P (ALG1 like 13, pseudogene)
- ANXA9 (annexin A9)
- ASPRV1 (aspartic peptidase retroviral like 1)
- BMX (BMX non-receptor tyrosine kinase)
- BST1 (bone marrow stromal cell antigen 1)
- BTNL8 (butyrophilin like 8)
- C10orf105 (chromosome 10 open reading frame 105)
- C19orf38 (chromosome 19 open reading frame 38)
- C3orf86P (chromosome 3 open reading frame 86, pseudogene)
- CA4 (carbonic anhydrase 4)
- CADM1 (cell adhesion molecule 1)
- CAMP (cathelicidin antimicrobial peptide)
- CCN3 (cellular communication network factor 3)
- CCNJL (cyclin J like)
- CCR3 (C-C motif chemokine receptor 3)
- CD300LB (CD300 molecule like family member b)
- CD300LF (CD300 molecule like family member f)
- CDA (cytidine deaminase)
- CEACAM3 (CEA cell adhesion molecule 3)
- CEACAM4 (CEA cell adhesion molecule 4)
- CLC (Charcot-Leyden crystal galectin)
- CLDN10 (claudin 10)
- CLEC12B (C-type lectin domain family 12 member B)
- CLEC7A (C-type lectin domain containing 7A)
- CLEC9A (C-type lectin domain containing 9A)
- CMTM2 (CKLF like MARVEL transmembrane domain containing 2)
- CPPED1 (calcineurin like phosphoesterase domain containing 1)
- CREB5 (cAMP responsive element binding protein 5)
- CSF2RB (colony stimulating factor 2 receptor subunit beta)
- CSF3R (colony stimulating factor 3 receptor)
- CXCR1 (C-X-C motif chemokine receptor 1)
- CXCR2 (C-X-C motif chemokine receptor 2)
- CYP4F12 (cytochrome P450 family 4 subfamily F member 12)
- CYP4F3 (cytochrome P450 family 4 subfamily F member 3)
- DGAT2 (diacylglycerol O-acyltransferase 2)
- DPEP3 (dipeptidase 3)
- EPHB1 (EPH receptor B1)
- F2RL1 (F2R like trypsin receptor 1)
- FCGR1BP (Fc gamma receptor Ib, pseudogene)
- FOLR3 (folate receptor gamma)
- FPR1 (formyl peptide receptor 1)
- FPR2 (formyl peptide receptor 2)
- GCA (grancalcin)
- GLT1D1 (glycosyltransferase 1 domain containing 1)
- GPR27 (G protein-coupled receptor 27)
- HAL (histidine ammonia-lyase)
- HCG27 (HLA complex group 27)
- HSPA6 (heat shock protein family A (Hsp70) member 6)
- INKA2 (inka box actin regulator 2)
- IRAG1 (inositol 1,4,5-triphosphate receptor associated 1)
- KCNE3 (potassium voltage-gated channel subfamily E regulatory subunit 3)
- KRT23 (keratin 23)
- LCMT2 (leucine carboxyl methyltransferase 2)
- LILRA2 (leukocyte immunoglobulin like receptor A2)
- LIN7A (lin-7 cell polarity scaffold A)
- LMTK1 (lemur tail kinase 1)
- MEFV (MEFV innate immunity regulator, pyrin)
- MGAM (maltase-glucoamylase)
- MME (membrane metalloendopeptidase)
- MNDA (myeloid cell nuclear differentiation antigen)
- NCALD (neurocalcin delta)
- NFAM1 (NFAT activating protein with ITAM motif 1)
- NFE2 (nuclear factor, erythroid 2)
- NLRP12 (NLR family pyrin domain containing 12)
- NLRP9P1 (NLR family pyrin domain containing 9 pseudogene 1)
- NME8 (NME/NM23 family member 8)
- NSUN7 (NOP2/Sun RNA methyltransferase family member 7)
- OR52K3P (olfactory receptor family 52 subfamily K member 3 pseudogene)
- P2RY13 (purinergic receptor P2Y13)
- PADI2 (peptidyl arginine deiminase 2)
- PADI4 (peptidyl arginine deiminase 4)
- PFKFB4 (6-phosphofructo-2-kinase/fructose-2,6-biphosphatase 4)
- PLB1 (phospholipase B1)
- PROK2 (prokineticin 2)
- PYGL (glycogen phosphorylase L)
- QPCT (glutaminyl-peptide cyclotransferase)
- RASGRP4 (RAS guanyl releasing protein 4)
- ROPN1L (rhophilin associated tail protein 1 like)
- RP11-115L11.1
- RP11-321E2.5
- RP4-576H24.2
- RPGRIP1 (RPGR interacting protein 1)
- SIGLEC5 (sialic acid binding Ig like lectin 5)
- SIRPB2 (signal regulatory protein beta 2)
- SIRPD (signal regulatory protein delta)
- SLC22A4 (solute carrier family 22 member 4)
- SLC46A2 (solute carrier family 46 member 2)
- SLC5A9 (solute carrier family 5 member 9)
- ST6GALNAC2 (ST6 N-acetylgalactosaminide alpha-2,6-sialyltransferase 2)
- STEAP4 (STEAP4 metalloreductase)
- TCN1 (transcobalamin 1)
- TIGD3 (tigger transposable element derived 3)
- TMEM121B (transmembrane protein 121B)
- TMEM252 (transmembrane protein 252)
- TNFRSF10C (TNF receptor superfamily member 10c)
- TREML2 (triggering receptor expressed on myeloid cells like 2)
- TSPAN16 (tetraspanin 16)
- VNN3P (vanin 3, pseudogene)
- VSTM1 (V-set and transmembrane domain containing 1)
- XCR1 (X-C motif chemokine receptor 1)
- ZNF302 (zinc finger protein 302)
